Curated Gene Ontology annotations of one organism
Evidence codes: EXP inferred from experiment; IDA direct assay; IMP mutant phenotype; IPI physical interaction

protein binding (molecular function, GO:0005515)
- Cap (Capsid protein): enables, IPI with UniProtKB:F1SF88 PMID:25540360

rolling circle single-stranded viral DNA replication (biological process, GO:0039684)
- Rep (Replication-associated protein): involved in, IDA PMID:12941898

symbiont-mediated activation of host apoptosis (biological process, GO:0052151)
- ORF4 (Anti-apoptotic ORF4 protein): involved in, EXP PMID:29491154

symbiont-mediated perturbation of host microtubule cytoskeleton (biological process, GO:0141028)
- Cap: involved in, IMP (has input UniProtKB:F1SF88) PMID:25540360

host cell cytoplasm (cellular component, GO:0030430)
- ORF3 (Protein ORF3): located in, EXP PMID:26854343
- ORF4: located in, EXP PMID:23775757
- Cap: located in, IDA PMID:25540360

host cell endosome (cellular component, GO:0044174)
- Cap: located in, IDA PMID:25540360

host cell nucleus (cellular component, GO:0042025)
- ORF3: located in, EXP PMID:26854343
- Cap: located in, EXP PMID:29292065; located in, IDA PMID:25540360
- Rep: located in, EXP PMID:19150331

Organism: Porcine circovirus 2
